microRNA set: Vascular smooth muscle contraction
Species: Mus musculus
Database: miEAA, KEGG mature

microRNAs (169):
mmu-miR-190a-5p, mmu-miR-3089-5p, mmu-miR-1952, mmu-miR-410-3p, mmu-miR-335-3p, mmu-miR-3072-3p, mmu-miR-187-3p, mmu-miR-5098, mmu-miR-876-5p, mmu-miR-509-5p, mmu-miR-136-5p, mmu-miR-223-3p, mmu-miR-543-3p, mmu-miR-758-3p, mmu-miR-149-5p, mmu-miR-302b-3p, mmu-miR-683, mmu-miR-124-3p, mmu-miR-17-5p, mmu-miR-290a-3p, mmu-miR-125a-5p, mmu-miR-466o-3p, mmu-miR-374c-5p, mmu-miR-19b-3p, mmu-miR-3085-3p,
mmu-miR-5121, mmu-miR-3064-5p, mmu-miR-668-3p, mmu-miR-5113, mmu-miR-181a-5p, mmu-miR-34b-5p, mmu-miR-302d-3p, mmu-miR-26a-5p, mmu-miR-329-3p, mmu-miR-882, mmu-let-7b-5p, mmu-miR-669g, mmu-miR-153-3p, mmu-miR-339-5p, mmu-miR-425-5p, mmu-miR-135b-5p, mmu-miR-148a-3p, mmu-miR-463-3p, mmu-miR-5127, mmu-miR-741-3p, mmu-miR-344e-3p, mmu-miR-3473c, mmu-miR-294-3p, mmu-miR-5116, mmu-miR-717,
mmu-miR-292a-3p, mmu-miR-694, mmu-miR-1958, mmu-miR-466m-3p, mmu-miR-669f-3p, mmu-miR-495-3p, mmu-miR-362-5p, mmu-miR-466n-3p, mmu-miR-129-5p, mmu-miR-340-5p, mmu-miR-224-5p, mmu-miR-466a-3p, mmu-miR-466a-5p, mmu-miR-1971, mmu-miR-1894-5p, mmu-miR-7a-1-3p, mmu-miR-466i-5p, mmu-miR-3097-3p, mmu-miR-1198-5p, mmu-miR-5125, mmu-miR-291a-3p, mmu-miR-706, mmu-miR-346-5p, mmu-miR-7a-2-3p, mmu-miR-466d-3p,
mmu-miR-692, mmu-miR-15a-5p, mmu-miR-135a-5p, mmu-miR-1983, mmu-miR-467b-5p, mmu-miR-10a-5p, mmu-miR-3473d, mmu-miR-128-3p, mmu-miR-467g, mmu-miR-703, mmu-miR-466f-3p, mmu-miR-7b-5p, mmu-miR-155-5p, mmu-miR-466d-5p, mmu-miR-143-3p, mmu-miR-291b-3p, mmu-miR-467f, mmu-miR-1a-3p, mmu-miR-141-3p, mmu-miR-378a-3p, mmu-miR-9-5p, mmu-miR-30e-5p, mmu-miR-324-3p, mmu-miR-544-3p, mmu-miR-3110-5p,
mmu-miR-203-3p, mmu-miR-511-3p, mmu-miR-669e-5p, mmu-miR-466q, mmu-miR-1199-5p, mmu-miR-674-5p, mmu-miR-582-5p, mmu-miR-3074-2-3p, mmu-miR-3470a, mmu-miR-541-5p, mmu-miR-467c-5p, mmu-miR-3065-5p, mmu-miR-301b-3p, mmu-miR-3470b, mmu-miR-466e-5p, mmu-miR-185-5p, mmu-miR-466e-3p, mmu-miR-297b-3p, mmu-miR-466p-5p, mmu-miR-296-3p, mmu-miR-3098-3p, mmu-miR-466i-3p, mmu-miR-200a-3p, mmu-miR-677-5p, mmu-miR-105,
mmu-miR-145a-5p, mmu-miR-142a-3p, mmu-miR-24-3p, mmu-miR-1187, mmu-miR-182-5p, mmu-miR-1897-5p, mmu-miR-133a-3p, mmu-miR-1933-3p, mmu-miR-3103-3p, mmu-miR-3090-3p, mmu-miR-1904, mmu-miR-1981-5p, mmu-miR-345-3p, mmu-miR-31-5p, mmu-miR-2183, mmu-miR-712-5p, mmu-miR-207, mmu-miR-10b-5p, mmu-miR-344d-3p, mmu-miR-362-3p, mmu-miR-669m-3p, mmu-miR-804, mmu-miR-431-5p, mmu-miR-1192, mmu-miR-302a-3p,
mmu-miR-466l-5p, mmu-miR-467d-5p, mmu-miR-743b-5p, mmu-miR-295-3p, mmu-miR-412-3p, mmu-miR-297b-5p, mmu-miR-3086-3p, mmu-miR-574-5p, mmu-miR-125b-5p, mmu-miR-150-5p, mmu-miR-466k, mmu-miR-297a-5p, mmu-miR-1960, mmu-miR-29b-1-5p, mmu-miR-494-3p, mmu-miR-3473a, mmu-miR-467a-5p, mmu-miR-3087-3p, mmu-miR-297c-5p
